# WP_GLUTATHIONE_METABOLISM

Organism: Mus musculus
Source: MSigDB 2026.2.Mm, WikiPathways

Glutathione metabolism

Members (22):
- Ggct (gamma-glutamyl cyclotransferase)
- Gstm7 (glutathione S-transferase, mu 7)
- Oplah (5-oxoprolinase (ATP-hydrolysing))
- G6pdx (glucose-6-phosphate dehydrogenase X-linked)
- Gpx1 (glutathione peroxidase 1)
- Gsr (glutathione reductase)
- Gpx2 (glutathione peroxidase 2)
- Gclm (glutamate-cysteine ligase, modifier subunit)
- Gclc (glutamate-cysteine ligase, catalytic subunit)
- Gsta1 (glutathione S-transferase, alpha 1 (Ya))
- Gpx3 (glutathione peroxidase 3)
- Gpx4 (glutathione peroxidase 4)
- Ggt5 (gamma-glutamyltransferase 5)
- Gstt1 (glutathione S-transferase, theta 1)
- Idh1 (isocitrate dehydrogenase 1 (NADP+), soluble)
- Gstm2 (glutathione S-transferase, mu 2)
- Gss (glutathione synthetase)
- Gstt2 (glutathione S-transferase, theta 2)
- Dpep1 (dipeptidase 1)
- Ggt1 (gamma-glutamyltransferase 1)
- Chac2 (ChaC, cation transport regulator 2)
- Anpep (alanyl aminopeptidase, membrane)

Exact source: WP164
